Organism: Bos taurus
Source: Gene Ontology annotations
Aspect: cellular component
Evidence codes: IEA electronic annotation; ISS sequence or structural similarity

Genes annotated directly (1):
- EMC2 (ER membrane protein complex subunit 2): located in, IEA; ISS

GO term: extrinsic component of endoplasmic reticulum membrane
The component of the endoplasmic reticulum membrane consisting of gene products and protein complexes that are loosely bound to one of its surfaces, but not integrated into the hydrophobic region.
Identifier: GO:0042406
Synonyms: extrinsic to ER membrane
Parent terms: is a extrinsic component of organelle membrane; part of endoplasmic reticulum membrane
